Transcription factor: NR0B1 (nuclear receptor subfamily 0 group B member 1)
Species: Homo sapiens
Database: ChEA3 tissue library, endocrine glands
Content: genes co-expressed with the factor in samples of this tissue

Co-expressed genes (300):
AGRP MTND4P24 GSTT2B DGAT1 TBC1D29P ASH2L MTCO3P22 CASP16P EBP ACTBP7 AF277315.13 FGFR4 FITM1 INHA CDKN1C RHBDD2 SGSH ABCD1 SLC13A2 NOX3 USP17L20 FEN1P1 RP11-561O4.1 TBC1D3B SF3A3P2
SCARB1 APOC2 FAM166AP7 PPP6R2P1 OLIG3 RP11-411B10.5 GET4 ST3GAL3 PLBD2 CPA1 RP11-744H18.1 KCNJ18 CLCN1 DHCR7 RP11-153M7.1 RP11-492C2.1 LONP1 RP11-529J17.3 APOC1 CMTM8 ORC6 OR10H1 CYP2G2P KIF17 BORCS7-ASMT
TM7SF2 FAM222A CT476828.21 CT476828.5 AC079355.1 TESK1 APOA1 SLC47A1P1 NCLN FAM197Y3 GJC3 TMEM252 DMRTA2 CTC-490E21.12 C16orf90 RP11-163O19.3 PNLDC1 CTB-95D12.1 NEFHP1 LSS USH1G MVK SLC5A2 SLC30A8 OR6C74
CT476828.20 CYB5R3 MVD TXNRD2 USP17L8 PYCARD CD72 APOC4-APOC2 CLEC4M ACSM1 CTRB2 STARD3 DUX4L26 CROCCP5 JOSD2 SLC66A1 ZNF33BP1 CACNB2 RP11-460E7.8 FAM197Y2 SLC2A14 POMT2 AMZ1 TBX10 TMEM97
CDC27P1 SPHAR ENDOV TBC1D3P6 MRAP SEMA6A TMEM41A RBP1 LMX1A AC019181.3 GAPDHP47 AC108925.1 PTPRH RUFY4 TBC1D3P3 TRAPPC5 NDUFB5P1 POR PLTP KRT8P7 XXBAC-BPG111L9.8 WBP4 IL18BP NOS1AP IGHVII-28-2
PPP2R1A ETFB GSTZ1 NR0B2 PRAMEF14 RHBDD3 AMHR2 RP11-33A14.3 PBOV1 BIRC7 DUX4L18 AC105342.1 FDXR MRNIP GNPTG LDLR STK11IP TMEM120A RPL5P4 DLK1 SDHAP3 GOLGA6B RPL12P44 TBC1D3P5 CTD-2651B20.4
LHX3 AC073135.4 C4orf50 CTD-3006G17.2 C8orf33 CYP4F2 ADAMTS7P3 SLC51A TMEM138 PMFBP1 DUX4L17 MON1A CEACAM1 POLD4 ARMH1 SIL1 ISOC2 ACAD9 OR7E8P TMEM187 SDF2 QPRT CYP2W1 TXN2 CPN2
KIF18BP1 NPIPB15 OR2A5 IGLL1 MDK RP11-17M15.2 TYR NDUFB4 RP11-681L4.2 SNCG NSDHL POU4F2 USP17L7 USP17L18 COMT LLNLR-304A6.2 BST2 USB1 PDZD9 IGDCC4 CCDC33 NDUFC1 AF111168.1 JAKMIP2 CCL14
FAM197Y7 RP11-490K7.4 SCDP1 PRDX4 RPL21P24 PLAGL1 RXFP3 MED15P5 SULT2A1 AC136616.1 ENPP7P14 MNX1 RP11-384B12.3 GLRA1 NPIPB9 REX1BD NPTX1 RPL34P6 CYP17A1 CD83 BSN C1orf53 KRT8P47 ABHD12B PRAMEF5
CTC-457E21.5 KCNMB3 AC112198.1 SIGLEC11 NAA38 NBPF13P ZSWIM5P1 VAX1 RP11-546B8.6 AF131216.1 MRPL41 ATPAF2 TAS2R62P SPATA31D2P MARK2P13 ZSWIM5P2 RP11-108B14.4 RP11-306K13.1 CTC-499B15.1 OR1G1 C8orf74 PDX1 DUX4L34 ESRRAP1 SLC22A12
LGALS4 AC144838.3 ENO1P2 PADI6 CFHR5 GUSBP10 NHERF4 FRG2LP RP11-378I6.2 RP11-504E21.1 AZGP1P2 RP11-366M4.8 UBOX5 RP11-366M4.18 PPP1R26P2 CIMIP7 RP5-1059H15.1 FAM166AP3 PPP1R26P5 OR52B3P PLA2G2F SPHK2 RP11-679I18.4 PUDPP1 BTN2A1
CTB-167G5.3 RP11-147B8.4 OR6B1 SPPL2C WNT11 IGLL3P RP11-347H15.2 REXO1L4P MROH3P TNXA RP11-561N12.5 IFNA4 CTD-2126E3.5 WHRN RP11-323I15.2 OIT3 SNX21 RP11-126O22.6 VN1R76P SSX7 RP11-85L21.5 TSPY2 CTC-360J11.7 TMCO5A CTBP2P7
